microRNA set: GO0032417 positive regulation of sodium:hydrogen antiporter activity
Species: Homo sapiens
Database: miEAA, miRWalk GO mature

microRNAs (24):
hsa-miR-23a-3p, hsa-miR-935, hsa-miR-16-5p, hsa-miR-324-5p, hsa-let-7c-5p, hsa-miR-23b-3p, hsa-let-7b-5p, hsa-miR-320a-3p, hsa-miR-182-5p, hsa-miR-124-3p, hsa-miR-324-3p, hsa-miR-185-5p, hsa-miR-96-5p, hsa-miR-193b-3p, hsa-miR-744-5p, hsa-miR-339-5p, hsa-miR-652-3p, hsa-miR-1-3p, hsa-miR-769-5p, hsa-miR-26a-5p, hsa-miR-615-3p, hsa-miR-296-3p, hsa-miR-92b-3p, hsa-miR-378a-5p
